Organism: Bos taurus
Source: Gene Ontology annotations
Aspect: molecular function
Evidence codes: IBA biological aspect of ancestor; IEA electronic annotation; ISS sequence or structural similarity

Genes annotated directly (2):
- OGDHL: enables, IEA
- OGDH: enables, IEA; ISS; IBA

GO term: oxoglutarate dehydrogenase (succinyl-transferring) activity
Catalysis of the reaction: N(6)-[(R)-lipoyl]-L-lysyl-[dihydrolipoyllysine-residue succinyltransferase] + 2-oxoglutarate + H+ = N(6)-[(R)-S(8)-succinyldihydrolipoyl]-L-lysyl-[dihydrolipoyllysine-residue succinyltransferase] + CO2.
Identifier: GO:0004591
Synonyms: oxoglutarate dehydrogenase (lipoamide) activity
Parent terms: is a oxidoreductase activity, acting on the aldehyde or oxo group of donors, disulfide as acceptor
